microRNA set: neural crest cell fate commitment (GO:0014034)
Species: Mus musculus
Database: miEAA, GO Annotations indirect mature

microRNAs (19):
- mmu-miR-3074-2-3p
- mmu-miR-466i-5p
- mmu-miR-669e-5p
- mmu-miR-1933-3p
- mmu-miR-324-3p
- mmu-miR-466k
- mmu-miR-181a-5p
- mmu-miR-706
- mmu-miR-677-5p
- mmu-miR-9-5p
- mmu-miR-105
- mmu-miR-466d-5p
- mmu-miR-7b-5p
- mmu-miR-3076-5p
- mmu-miR-493-3p
- mmu-miR-335-3p
- mmu-miR-669b-5p
- mmu-miR-431-5p
- mmu-miR-466l-5p
